Organism: Saccharomyces cerevisiae S288C
Source: Gene Ontology annotations
Aspect: biological process
Evidence codes: IMP mutant phenotype

Genes annotated directly (1):
- FRM2 (type II nitroreductase): involved in, IMP PMID:8701605

Further genes annotated to more specific terms (1):
CSR1

GO term: negative regulation of fatty acid metabolic process
Any process that stops, prevents, or reduces the frequency, rate or extent of the chemical reactions and pathways involving fatty acids.
Identifier: GO:0045922
Synonyms: down regulation of fatty acid metabolic process; down-regulation of fatty acid metabolic process; downregulation of fatty acid metabolic process; negative regulation of fatty acid metabolism
Parent terms: is a regulation of fatty acid metabolic process; is a negative regulation of lipid metabolic process; is a negative regulation of small molecule metabolic process
Regulates: negatively regulates fatty acid metabolic process
Child terms with annotated genes: negative regulation of fatty acid biosynthetic process (1)
